GO term: glial cell development
Species: Gallus gallus
Database: Gene Ontology annotations
Description: The process aimed at the progression of a glial cell over time, from initial commitment of the cell to a specific fate, to the fully functional differentiated cell.
Identifier: GO:0021782
Parent terms: is a cell development; part of glial cell differentiation
Child terms with annotated genes: astrocyte development (7); oligodendrocyte development (16); microglia development (1); Schwann cell development (15); glial cell projection elongation (2)
Aspect: biological process
Evidence codes: IEA electronic annotation

Genes annotated directly (2):
- SOX11 (SRY-box 11): involved in, IEA
- A0A8V0XY91: involved in, IEA

Further genes annotated to more specific terms (38):
A0A8V0YVX2, ADGRG6, ANO1, APP, ARHGEF10, B4GALT5, B4GALT6, C1QA, CLU, CNTF, CNTN1, CNTNAP1, CSPG5, DLL1, EIF2B1, EIF2B2, EIF2B3, EIF2B4, EIF2B5, ERBB2, ERBB3, FA2H, GRB2, HRAS, INFG,
MAP2K1, MAPK3, MIOS, MPP5, MYOC, MYRF, NDRG1, PLP1, PSEN1, RAF1, SIRT2, SOX10, TENM4
